GTPase activating protein binding
Escherichia coli K-12, Gene Ontology annotations

Binding to a GTPase activating protein.

Identifier: GO:0032794
Synonyms: GAP binding
Parent terms: is a protein binding
Aspect: molecular function
Evidence codes: IPI physical interaction

Genes annotated directly (1):
- der (50S ribosomal subunit stability factor): enables, IPI with yihI PMID:20434458
